Set: CAMTA1
Species: Homo sapiens
Database: Enrichr library Enrichr Submissions TF-Gene Coocurrence
Set type: genes that most often occur with a transcription factor in gene lists submitted by users
Resource: http://amp.pharm.mssm.edu/Enrichr

Genes (299):
ABR, ACTB, ACTN1, ADGRL2, ADGRL3, AFF3, AGAP1, AHNAK, AKAP6, AKT3, ALCAM, ANK1, ANK2, ANK3, ANKRD11, ANKS1B, APP, ARHGAP26, ARID1B, ARID5B, ASAP1, ASIC2, ATP1B1, ATP2B1, ATP2B2,
ATP8A1, ATRNL1, ATXN1, AURKB, AUTS2, BACH2, BCL11A, BCL11B, BHLHE40, CACNA1A, CACNA1C, CACNA2D3, CADM1, CADPS2, CALM1, CAMK1D, CASZ1, CCND1, CCND2, CDH13, CDH4, CDK14, CDK6, CDKN1A, CELF2,
CELF4, CELSR1, CHD6, CHD9, CLTC, CNTNAP2, COLEC11, CPEB4, CREB5, CREM, CRIM1, CSMD1, CTBP2, CTDSP2, CTNND2, CUX1, CYRIB, DAAM1, DAB1, DCLK1, DDR2, DIP2C, DLC1, DLG2, DLGAP1,
DLGAP2, DNAJC6, DNPEP, DOCK4, DOCK9, DPP6, DPYSL2, DST, EEF1A2, EGR1, ELMO1, ENC1, EPAS1, EPHA4, ERC2, ERRFI1, ESR1, ESRRG, ETS1, FADS1, FANCA, FGFR1, FGFR2, FOS, FOXN3,
FOXO1, FOXO3, FOXP1, FRMD4A, FRY, FRYL, FYN, FZD9, GABRB3, GAS7, GLS, GNAS, GPI, GRIN2A, GSE1, HDAC4, HHAT, HIVEP3, HOOK1, HOOK2, ID3, IGF1R, IGSF21, IQGAP2, IRS2,
ITM2C, ITPR1, ITSN1, JARID2, JUN, KALRN, KCNMA1, KCNQ2, KIAA1217, KIF1B, KIF21B, KIF26B, KIF5C, KIT, KLF6, LGALS12, LMO7, LPAR1, LPP, LRIG1, LRP1B, LRRFIP1, LSAMP, MACF1, MACROD2,
MAGI1, MAGI2, MAML3, MAP1B, MAP2, MAP4K4, MAPT, MAST4, MBNL1, MCF2L, MEF2C, MEIS2, MLF2, MRTFA, MSI2, MYO10, MYO5A, MYT1L, NAV1, NAV2, NBEA, NCALD, NCAM1, NCKAP5, NCOA3,
NCOR2, NEDD4L, NEGR1, NFASC, NFIA, NFIB, NFIX, NOTCH1, NPAS3, NR2F2, NRCAM, NRXN1, NRXN2, NRXN3, NTM, NTRK2, OPCML, OXR1, PALLD, PAM, PARD3, PARK7, PBX1, PCDH7, PCDHB16,
PCDHGA5, PDE4B, PDE4D, PDE4DIP, PDPK1, PFKFB3, PHACTR1, PHACTR2, PIK3R1, PITRM1, PKN1, PLCB1, PLPP3, PLXNA2, PLXNA4, POLR1G, PPP3CA, PRDM16, PREX1, PRG2, PRKAG2, PRKCA, PRKCB, PRKCE, PRNP,
PRXL2A, PSD3, PTP4A3, PTPRD, PTPRG, PTPRN2, PXDN, RABGAP1L, RAP1GAP2, RBFOX1, RBFOX3, RBMS3, RERE, ROBO1, ROBO2, RORA, RPS6KA2, RTN1, RTN4, RUNX1, RUNX1T1, RYR2, SDK1, SEMA6D, SERPINB8,
SETBP1, SGK1, SH3PXD2A, SHANK2, SLC12A5, SLC38A1, SLC8A1, SLCO3A1, SMAD3, SMAD7, SMARCA2, SORBS2, SORL1, SOX4, SOX5, SPRED2, SRGAP3, SSBP3, STK39, SYNE1, SYT1, TACC2, TANC2, TCF4, TCF7L2,
TEAD1, TENM2, TENM4, TGFBR3, TIAM1, TNS3, TPM1, TRAF3, TRAPPC9, TRIM2, TRIO, TRPS1, TSC22D1, TTYH3, TXNIP, VAMP3, WWOX, YWHAZ, ZBTB16, ZBTB20, ZEB2, ZFHX3, ZFP36L1, ZMIZ1
